Gene list: EFM192A
Species: Homo sapiens
Database: Harmonizome dataset CCLE Cell Line Gene Expression Profiles
Set type: cell line
Association: gene-cell line associations by differential expression of gene across cell lines
Measurement: gene expression by microarray

High expression (442):
ANKRD40, ZNF704, DERL1, UBE2Z, TSKU, ELAC2, RNF139, CISD3, ARHGAP35, TBC1D31, UQCC2, ATP5MC1, NME1, SPAG9, TYW2, AP2S1, ACTA1, PP14571, MED1, SNF8, LOC100131347, RARA, WASHC5, PPP1R37, CZIB,
CWC25, YIPF1, NAXD, PPP5C, C8orf76, PGAP3, CLPTM1, MOCS3, NDUFB9, PSMB3, SQLE, THTPA, NANS, KIAA0513, TM9SF2, NTAQ1, RAB20, ARHGAP44, PIP4K2B, ORMDL3, LUC7L3, ZNF816, PHLDB3, PCGF2, OXGR1,
PARS2, SACK1E, COMMD10, SAR1B, STARD3, LRATD2, CALCOCO2, ZBTB42, PSENEN, UBAC2, FAM91A1, TMEM65, ZNF467, FLII, NAPA, NBN, ZNF329, CYP2B7P, SYNGR2, ATAD2, CDC16, CLEC3A, MMEL1, PIK3R3, RASD1,
TGFB3, REEP5, MIEF2, SLC35B1, UTP23, HEATR4, SCD, SRARP, EMC3, MIEN1, ERBB2, RPS6KB1, OCEL1, DMPK, ZNF552, RABAC1, SLC39A7, RUSC1, GSTA3, PHB1, ROGDI, IL17RC, ZHX1, ZBTB45, EPN3,
NSMCE2, ABHD11, SREBF1, TOP3A, OTOR, ANXA2R, TMEM270, TBX10, TRIM37, CHMP2A, SCGB2A2, EBAG9, KRT222, DNASE1L2, ATPAF2, CYB561, SMCR8, BLVRB, ATP6AP1, NDUFAF6, TCEANC2, NR1H2, CLTC, CASC3, DHRS7B,
MED9, TRPS1, POLR2I, LASP1, CCDC125, SCAF11, RAD21, CCDC97, PNKP, TMBIM6, MAGIX, PLA2G12A, ALG14, TUBGCP2, ING1, MARVELD3, ZNF649, PAK4, NINJ1, KRT86, KNDC1, MAP2K4, GRB7, CHAMP1, PCDHA6,
SMARCD2, CDK12, IGHE, IRF2BP1, COX14, FXYD3, ACOT6, OTUD6B, CATSPERG, TMEM121, P2RX2, PANK3, SNRNP35, SAYSD1, EIF3H, SCGB1D2, SYNE4, APOF, DSCC1, HDAC11, TOB1, MRPL27, CYP4Z2P, ORMDL2, KRT81,
TUBD1, CARD14, STARD10, FASTKD4, SLC9D1, TIMM17B, PTRH2, S100A14, TINCR, MAGEA8, ARHGEF26-AS1, TOM1L1, CREB3, HOXC10, MYRFL, SMG8, NUDT16L1, GOLM1, COX11, ALKBH5, ARF1, VPS52, RAB35, CLDN9, TMEM59,
ARAF, SLC38A1, ZFYVE19, SLC35A4, SLC9A2, MB, TSLIG3C, AKT1, MAN1A2, RNF14, CPT2, PREX1, PVT1, LOC100132735, CARS2, DYNC2I2, SYMPK, NHERF2, UBE2M, COQ6, PLEKHF2, PHEX, NR2F6, SLC25A16, HOXB-AS3,
ATPAF1, DRG2, ZG16B, DEDD2, BCAS1, NDUFA2, LENG1, TTYH1, FIS1, ADPRHL1, NDUFA3, C2orf76, BCAM, COPS3, ZNF805, MEPE, TRIM3, MED24, MRPL13, LINC00052, MMUT, MCCC2, PRXL2A, CERS2, ZNF83,
H1-9P, UQCRQ, BCAP31, PFDN4, ALDH3B2, SERTAD3, IP6K3, UGGT2, ANKRD10, SKP1, FBXL17, CDC6, MKS1, SPATA20, CREB3L4, TM9SF1, EXD2, RNF114, TMEM165, KCNF1, PSMD3, LRTOMT, DMWD, MRPL37, CSTF1,
PRKCD, CRIP2, LYPD3, PAF1, UQCRB, STRN4, DAD1, MAGED2, SCP2, LRP3, LOC154872, CYP2E1, CXXC5, TMPRSS13, VTCN1, IQGAP3, UPF3A, FBXL20, MFAP3L, EMSY, AKT1S1, PRKAB1, ITPKC, TBL2, APPBP2,
AP4M1, SPDEF, ESRP2, ZNF480, DUSP13B, FFAR2, DHTKD1, ZNF600, ACOT4, ZNF444, PNMT, GNMT, SLC22A5, SEC16A, COPZ1, LINC01587, ADIRF, METRN, GDPD3, TUBGCP3, CAPNS1, LYSET, TMEM147, THEM6, VAMP8,
PGP, PGM5, CACNA1H, DENND2D, ZNF652, VSIG2, PITX1, TSPAN1, RMDN1, ANAPC7, PGCKA1, LRRCC1, KPNA1, PSG9, CYB5R5, CERS6, CHRM1, DCUN1D2, PBX1, ATP6V0A4, RGL2, DSCAM-AS1, ZNF468, NAT2, DECR1,
ZNF574, PSMA5, TCAP, SLC25A1, JKAMP, SUOX, PRLR, SGPP1, FBXO46, DIABLO, ZNF804B, PNCK, HPX, ALG5, HEATR6, DCXR, RIPOR3, WFS1, PAXX, ABCC11, KCNMB1, DNAJC3, ALDH16A1, ZNF418, ASPSCR1,
FGFR4, EPS8L1, ELMOD2, ZNF777, XRRA1, CA12, CXorf58, EMP2, TRIB1, ESR1, HSPA1L, UFSP2, OVGP1, ZNF18, BPIFB1, MEA1, RARG, UBE2B, NDUFB10, AKTIP, TDH, IRX5, ZNF572, SAE1, ALDH6A1,
MAPK3, USP30, HOXC11, ACTG2, RABGGTA, GARIN5A, GPC5, IGSF3, NDUFB6, XRCC1, KLHDC2, GUCA1B, CLTB, PLA2G10, INF2, RSAD1, TTC21A, ZNF324, HID1, A1BG, ZFYVE21, RHBDD2, CALML5, CLOCK, ECH1,
TMEM11, SLC26A7, PYCR3, YIPF3, DHCR24, TTC9, COMT, ARMH3, ARSD, TMBIM4, PRORP, ETNK2, CAPS, SPTSSB, INE1, CCT5, PTOV1

Low expression (208):
UBA5, LPA, TGS1, TERF1, LINC00299, TMX4, CEP162, CCDC90B, TMEM213, HCG22, SNHG6, CSPP1, LOC339685, TTYH3, ARMC1, NSMAF, DRAXIN, PCDH19, CHRM4, FHL3, FAM194C, DIPK2A, CRYBB2P1, CSN2, TMEM101,
MPP4, KTI12, OTC, CCNDBP1, C21orf91-OT1, GADD45A, AP5Z1, TMEM68, WSB1, TRIM4, TMEM39B, ARAP1, LYPLA1, NIPSNAP2, PRG4, PRKCA, HNRNPA2B1, CSNK1E, INTS2, TRIM13, PRDM16, STMN2, CHCHD7, MYH16, CCDC82,
RB1CC1, KRT14, DPP7, AQP4-AS1, MAGEB4, CA7, TTPAL, TGM4, CCDC28B, LINC00466, EPHX3, COL4A6, LTA4H, SBSPON, SDHAF3, TMEM74B, STK4, SDCBP, TRAV13-1, SSH2, HERPUD2, HP, PABPC1L, MACF1, IFNAR2,
NLRP7, ZBBX, KCNH7, SIPA1, HPGDS, PANK2, PSPH, ULBP3, LINC02693, KLHL7, LOC100505835, VCPIP1, CBX3, BAALC, SEPTIN7P2, KIF3C, CCDC185, MOG, COPS5, LRRC75B, HOXA11, CD300LF, CAPRIN2, SPATA25, PLEKHM3,
ANKRD7, AEBP2, TRIM5, CCDC39, MCEMP1, CATSPERT, POTEKP, LOC100129620, PCDH9, NME3, NETO1, BPNT2, RPL23AP32, MPZ, RP9P, COL3A1, DGKB, REXO6P, SH2B3, F2, ARHGAP20, BRD9, ATP6V1H, CLCN6, LOC100126784,
FGFR1OP2, SSTR4, ZSCAN4, SNRNP40, MICAL1, HPS5, CPOX, FAM222B, CD320, FBXL12, PELI1, MRPL15, PSMA7, GARIN4, APAF1, DUSP21, KRTAP10-11, PARP15, KRT33B, ITCH, ELAC1, TRIT1, RANGRF, PRKG1, EDEM2,
FIMP1, SOX7, FLJ35816, SKAP2, LNP1, HSD17B11, LOC100506082, COL6A6, TBC1D29P, ASB4, LOC339874, ZNF202, HOXD-AS2, UCN2, MAPT-AS1, CMKLR1, CNTN6, PP2D1, AMN, ELK3, ANKMY2, ATP1B3, CCDC27, TRBV7-8, VN1R5,
SMIM21, TRBV25-1, STARD9, LINC00479, SERPING1, CCDC54, PGM1, PSMA8, APOBEC3A, LINC00313, S100G, SUGT1P1, EBF2, POLR1F, RAB2A, C11orf21, GABRA6, AKAP19, SACK1C, RILPL2, EPB41, SLAMF9, PHF14, DDR2, NPY5R,
ZNF236, TOMM34, CCT6A, CASP14, ZZZ3, MAP4K4, MRPL53, GOLGA8A
